# positive regulation of regulatory T cell differentiation

Organism: Gallus gallus
Source: Gene Ontology annotations
Aspect: biological process
Evidence codes: IEA electronic annotation

Any process that activates or increases the frequency, rate or extent of differentiation of regulatory T cells.

Genes annotated directly: involved in, IEA (5):
- A0A8V0YNK0
- AMBRA1 (autophagy and beclin 1 regulator 1)
- BCL6 (BCL6 transcription repressor)
- DUSP10 (dual specificity phosphatase 10)
- SOX12 (SRY-box 12)

Identifier: GO:0045591
Synonyms: positive regulation of regulatory T lymphocyte differentiation; positive regulation of regulatory T-cell differentiation; positive regulation of regulatory T-lymphocyte differentiation; positive regulation of suppressor T cell differentiation; positive regulation of suppressor T-cell differentiation; up regulation of regulatory T cell differentiation
Parent terms: is a positive regulation of T cell differentiation; is a regulation of regulatory T cell differentiation
Regulates: positively regulates regulatory T cell differentiation
